Organism: Danio rerio
Source: Gene Ontology annotations
Aspect: biological process
Evidence codes: IBA biological aspect of ancestor; IEA electronic annotation; ISS sequence or structural similarity

Genes annotated directly (7):
- zgc:63587 (zgc:63587): involved in, IBA
- septin5b (septin 5b): involved in, IBA
- rab3b (RAB3B, member RAS oncogene family): involved in, IEA
- cplane2 (ciliogenesis and planar polarity effector 2): involved in, ISS
- rab3db (RAB3D, member RAS oncogene family, b): involved in, IEA
- rab33bb (RAB33B, member RAS oncogene family b): involved in, IBA
- rab3da (RAB3D, member RAS oncogene family, a): involved in, IEA

Further genes annotated to more specific terms (26):
baiap3, cacna1fa, cbarpb, dtnbp1a, il1rapl1a, il1rapl1b, rap1ab, rap1b, rims3, scamp5a, stxbp1a, sv2bb, syt10, syt11a, syt11b, syt13, syt17, syt1a, syt2a, syt2b, syt3, syt5b, syt6a, syt7a, syt7b,
syt9a

GO term: regulation of exocytosis
Any process that modulates the frequency, rate or extent of exocytosis.
Identifier: GO:0017157
Parent terms: is a regulation of vesicle-mediated transport; is a regulation of secretion by cell
Regulates: regulates exocytosis
Child terms with annotated genes: negative regulation of exocytosis (5); positive regulation of exocytosis (2); regulation of regulated secretory pathway (24)
